GO term: anchoring junction
Species: Rattus norvegicus
Database: Gene Ontology annotations
Description: A cell junction that mechanically attaches a cell (and its cytoskeleton) to neighboring cells or to the extracellular matrix.
Identifier: GO:0070161
Synonyms: anchoring cell junction
Parent terms: is a cell junction
Child terms with annotated genes: cell-cell junction (573); cell-substrate junction (191)
Aspect: cellular component
Further genes annotated only to more specific terms: 614
Evidence codes: EXP inferred from experiment; IEA electronic annotation; ISO sequence orthology; ISS sequence or structural similarity

Genes annotated directly (13):
- Rai14 (retinoic acid induced 14): located in, EXP PMID:23565266; IEA
- Ceacam1 (CEA cell adhesion molecule 1): located in, EXP PMID:19948503; EXP PMID:9003371; IEA; ISO
- Myo1e (myosin IE): located in, EXP PMID:7730414; IEA; ISO
- Pdzd2 (PDZ domain containing 2): located in, EXP PMID:10896674; IEA
- Scn5a (sodium voltage-gated channel alpha subunit 5): located in, EXP PMID:19661460; IEA
- Actn1 (actinin, alpha 1): located in, EXP PMID:21210813; IEA
- Dlg1 (discs large MAGUK scaffold protein 1): located in, EXP PMID:17980554; IEA; ISO
- Dnm2 (dynamin 2): located in, EXP PMID:21210813; IEA
- Cdc42bpb (CDC42 binding protein kinase beta): located in, EXP PMID:21240187; IEA; ISO
- Myzap (myocardial zonula adherens protein): located in, EXP PMID:29445566; EXP PMID:31384490; IEA
- Pkp2 (plakophilin 2): located in, EXP PMID:19661460; EXP PMID:26858265; IEA; ISO
- Cttn (cortactin): located in, EXP PMID:21210813; IEA
- Kcnd2 (potassium voltage-gated channel subfamily D member 2): located in, EXP PMID:18371079; IEA

Genes annotated directly: located in, ISS; IEA; ISO (30):
Adgrl3, Dstyk, Yes1, Actn4, Ctnnb1, Slc3a2, Duox2, Src, Amotl2, Jam3, Fscn1, Rtn4, Cd2ap, Plekhg5, Cadm3, Xirp2, Gja1, Kcna1, Rap1b, Dbn1, Clic4, Dnmbp, Pecam1, Tjp1, Apold1,
Slc8a3, Cdh2, Fat2, Fyb1, Cxcr4

Genes annotated directly: located in, ISO (18):
Ano7 Arhgef40 Bbln Ccdc88c Cpne3 Ctnna1 Ctnnd1 Dsg3 Ect2 Eppk1 Flrt1 Itgb1 Jam2 Lcp1 Scrib Tek Tmem47 Wdr1

Genes annotated directly: located in, IEA (42):
Cd99l2, Clca2, Arhgap21, Rapgef2, Ptprj, Ctnna3, Fermt3, Lin7c, Kdr, Itgb6, Prima1, Amot, Wtip, Lpp, Snta1, Kazn, Actn3, Tbc1d2, Krit1, Fermt2, Cops3, ENSRNOG00000068667, Fer, Sorbs3, Fbp2,
Cd99l4, Ajuba, Rap1a, Itga3, Trip6, Amotl1, Fes, Ptpru, Sntb1, Atn1, Lin7b, Pkp4, Espn, Actn2, Sntb2, Ptk7, Fermt1

Genes annotated directly: located in, ISS; IEA (6):
Ada, Jup, Kdf1, Lin7a, Mip, Sigmar1

Genes annotated directly: located in, IEA; ISO (16):
Cd53, Cdhr2, Dlg5, Dpp4, Fchsd2, Havcr2, Hmcn1, Jaml, Nphp1, Pard3, Pcdh12, Pkn2, Prkcz, Prx, Wwp1, Xirp1
